# Metabolic alkalosis

Organism: Homo sapiens
Source: Enrichr library DisGeNET
Set type: genes associated with a disease
Resource: https://www.disgenet.org

Genes (10):
SLC12A1 KCNJ10 CFTR SLC12A3 NR3C1 SLC26A4 SLC26A3 HSD11B2 CACNA1D REN
